# WP_TRYPTOPHAN_KYNURENINE_PATHWAY_IN_POST_COVID_SYNDROME

Organism: Homo sapiens
Source: MSigDB 2026.2.Hs, WikiPathways

Tryptophan kynurenine pathway in post COVID syndrome

Members (19):
- IL1B (interleukin 1 beta)
- AADAT (aminoadipate aminotransferase)
- IFNA6 (interferon alpha 6)
- TNF (tumor necrosis factor)
- IDO2 (indoleamine 2,3-dioxygenase 2)
- KYAT1 (kynurenine aminotransferase 1)
- IDO1 (indoleamine 2,3-dioxygenase 1)
- DDC (dopa decarboxylase)
- IFNG (interferon gamma)
- IFNB1 (interferon beta 1)
- KYNU (kynureninase)
- KYAT3 (kynurenine aminotransferase 3)
- AFMID (arylformamidase)
- TDO2 (tryptophan 2,3-dioxygenase)
- IL6 (interleukin 6)
- AHR (aryl hydrocarbon receptor)
- GOT2 (glutamic-oxaloacetic transaminase 2)
- KMO (kynurenine 3-monooxygenase)
- HAAO (3-hydroxyanthranilate 3,4-dioxygenase)

Exact source: WP5549
